Organism: Mus musculus
Source: Gene Ontology annotations
Aspect: molecular function
Evidence codes: IBA biological aspect of ancestor; IEA electronic annotation; IGI genetic interaction; IMP mutant phenotype; ISO sequence orthology; ISS sequence or structural similarity

Genes annotated directly (1):
- Oprl1 (opioid receptor-like 1): enables, IMP PMID:12217419; IGI with Pnoc (part of neuron-neuron synaptic transmission; part of sensory perception of pain; occurs in spinal cord; occurs in synaptic membrane) PMID:19448152; IEA; ISS; 2 more

GO term: nociceptin receptor activity
Combining with the peptide nociceptin, and transmitting the signal across the membrane by activating an associated G-protein.
Identifier: GO:0001626
Synonyms: nociceptin/orphanin-FQ receptor activity; OFQ receptor activity; ORPH receptor; orphanin-FQ receptor activity
Parent terms: is a G protein-coupled opioid receptor activity; is a G protein-coupled peptide receptor activity
